Organism: Homo sapiens
Source: TFLink, small- and large-scale evidence

Targets (4):
IBSP, IGFBP3, IRS2, MYC

Transcription factor: DLX5 (distal-less homeobox 5)
